Organism: Macaca mulatta
Source: Gene Ontology annotations
Aspect: biological process
Evidence codes: IBA biological aspect of ancestor; IEA electronic annotation

Genes annotated directly (1):
- UNC93B1 (unc-93 homolog B1, TLR signaling regulator): involved in, IBA; IEA

Genes annotated directly: involved in, IEA (10):
- HAVCR2 (hepatitis A virus cellular receptor 2)
- IRAK1 (interleukin 1 receptor associated kinase 1)
- IRAK4 (interleukin 1 receptor associated kinase 4)
- IRF5 (interferon regulatory factor 5)
- MYD88 (MYD88 innate immune signal transduction adaptor)
- NR1H4 (nuclear receptor subfamily 1 group H member 4)
- PIK3AP1 (phosphoinositide-3-kinase adaptor protein 1)
- TLR9 (toll like receptor 9)
- TNIP2 (TNFAIP3 interacting protein 2)
- TRAF6 (TNF receptor associated factor 6)

GO term: toll-like receptor 9 signaling pathway
The series of molecular signals initiated by a ligand binding to the endolysosomal toll-like receptor 9.
Identifier: GO:0034162
Synonyms: TLR9 signaling pathway; toll-like receptor 9 signalling pathway
Parent terms: is a endolysosomal toll-like receptor signaling pathway
